Factor: Spt3
Species: Drosophila melanogaster
Database: ChIP-Atlas target genes
Method: ChIP-seq peaks within 1 kb of the transcription start site, averaged over public experiments; at most 1,000 genes are listed

Genes ranked by mean peak score (1000):
ORY, CG5674, dre4, N, CG13921, yin, CG2930, CG33502, CG32857, CG32500, vig, CG3040, CG17698, MED4, zf30C, DEF8, CG12581, Hr96, EMC6, Spt20, Hexo2, CG11263, for, RabGGTa, gnu,
NHP2, RpS20, CG17271, Npc2b, wit, bowl, CG5510, CG11050, Pgant6, CG13949, GluProRS, AP-1sigma, CG31145, nebu, Gss2, Gss1, AnxB10, IntS14, CG5080, pll, TfIIA-L, gish, CG8028, Srp54k, Gen,
CG3638, lectin-24Db, Tbcc, Nnk, Ste12DOR, Ilk, Trmt112, Cyfip, Fkbp39, Der-1, orb, Cdc16, Sarm, papi, Gyf, Ptpmeg2, Brd7-9, raw, tun, CG8249, Flo2, CG42258, CG5721, Atpalpha, mago,
Tmtc3, E23, CG14561, CG8611, koko, Wdr37, Sesn, CG46429, hng3, eIF3b, Patronin, Pomp, CG17883, Ppt2, prage, CG5390, CG4968, l(3)80Fg, gce, form3, Gdap2, Ip6k, OXA1L, Nadk2, pan,
mRpS14, Naa15-16, CG32533, Cdk2, CG31388, CG13896, kek4, cry, IleRS, Hem, CG17834, TppII, ND-MWFE, grnd, CG10283, pdgy, CG43711, REPTOR, Fitm, AlaRS-m, be, Ugt316A1, Sfxn2, PIG-M, NC2alpha,
CG42381, CG42380, CG42379, Svil, Hsp70Ba, PlexB, cnc, nbs, defl, alc, CG8788, CG44286, Pex11, CG8320, CG8314, CG42354, PolI, JYalpha, Top1, Nipped-A, dmpd, ssx, CG14770, sea, CG7988,
CG7183, tank, CG12194, CG8728, CG30380, CG30379, Lk6, Fkbp14, raskol, Tasp1, Not1, Nt5c, trc, CG32221, CG42353, dnc, sev, jet, Jon25Biii, Rbp6, aay, M6, C1GalTA, Tfb5, CG31917,
SelT, CG42382, CG4297, CG31550, Fie, CG33230, CG13926, ABCB7, CG15629, Lamtor2, CG30120, mrj, CG8635, TER94, rgn, mbc, Nup98-96, Csp, CG11523, MED15, CG2811, CG2246, plx, Rab23, CG9044,
Rubicon, pico, PICK1, IFT43, yip2, unc, mRpS11, Ns1, CG15445, nej, CG33170, CG33169, hoe1, M1BP, Grip71, Faf2, CG8202, park, Targ3, out, UbcE2H, Cpr65Ec, ASPP, CG6966, CG12818,
Bruce, Ostgamma, Mettl14, mRpL41, CG8079, inc, CG14795, RNASEK, mIF2, ND-AGGG, MICAL-like, CG11267, Spt, CG8243, rdgB, alpha-Man-IIb, numb, Sos, CG16888, caly, Lipt1, CG44242, CG42837, CG6766, CG46395,
msk, Arp3, CG33217, CG42727, CG42726, gro, CanB2, Atxn7, Mst36Fa, CG31751, CG8301, CG14196, CG4293, Appl, egg, Lcp9, CG3594, CG31021, mRpL13, Stat92E, RpL15, CG10602, CG12134, MESK4, CG31274,
CG40045, sowah, EMC2B, rush, CG4854, CG4424, l(2)37Bb, Rpn3, Irp-1A, CG1640, Tsp42Ee, Tsp42Ed, PAPLA1, CG31522, blow, CG34253, CG32196, Nab2, BRWD3, Vps2, Exo84, rau, CG43163, Prx6c, aos,
Usp7, unc-5, CG6073, Meltrin, ro, T48, Bcat, CG31998, superdeath, Alg13, CG42240, CG18622, Crk, anne, Dbp80, ND-49, Ephrin, Snx27, eIF4G2, CG33111, Vha55, Snx3, RpL7-like, JhI-21, CG34164,
Arp2, CG11360, CG6686, CG34163, bdg, Calx, CG31705, Galphaq, CG45086, brun, CG2614, mRpL35, Mitofilin, 4E-T, PMCA, Hcf, Rbsn-5, CG34130, SerT, PIG-Z, CG45069, CG40228, Thor, CG15482, kz,
fs(1)K10, Fbxo42, CG3045, CG4502, CG17490, brwl, THADA, Hers, RpL5, PIG-K, CG4991, CG16700, ova, l(3)80Fj, CG10417, eRF3, aux, CG31516, Gga, SC35, CG17486, milt, CG9171, CG12986, Fis1,
nrv1, Ubr1, kek5, Fuca, CG3609, CG15390, CG11714, VhaM9.7-b, COX8, CG31431, CG31174, rswl, Prp19, Indy, CG8010, l(2)k09913, trem, idc, boca, Vps13, Tsp39D, Arl4, Rad23, Myo31DF, CG6094,
Remo, CG18507, Wdr62, CycD, pyd, Baldspot, fzr, CG17683, alph, Ntf-2r, CG31041, ND-20, CG9667, Arl8, AMPdeam, CG32486, zip, uzip, Ucp4A, Sema5c, CG8142, CG6153, CCT4, mRpL24, betaggt-I,
Sqor, PAN3, mthl1, SNRPG, Rpe, smash, CG8420, IM18, Eglp1, CkIalpha, CG43209, CG10332, spri, CG7737, Top2, CG10026, CG10395, MED21, HP5, Evi5, sgll, CG42694, GrlHz, CG2993, CG13631,
GATAd, sw, Sar1, Ubi-p63E, Oatp30B, shg, cpa, Tim17b, px, CG4611, CG10674, Lrp4, apolpp, Zyx, CG11362, CG5359, Usp39, Exn, CG7322, Pax, Cpsf160, CG13085, Asx, Alp12, CG10555,
CG7255, Sur-8, Mccc2, Tbp, PPO3, CG9890, BaraC, CG8180, mud, msl-1, CG10336, CG8237, d4, CG42340, CG3918, CG34462, CG3961, Nrg, spn-A, Rpp14b, Rpp14a, CG7950, Adhr, Adh, PhKgamma,
homer, Yeti, Liprin-alpha, Cdc6, fng, RpL23A, hppy, CG9175, COX7A, CG42560, CG42559, Arl2, mRpL11, HtrA2, CG32069, Blos2, Act5C, CG10428, brm, Arl1, mRpS35, drongo, ctp, CG43367, HP4,
CG8209, ppk29, eEF5, Septin4, CG4678, CG43844, eIF4B, PAN2, AIMP1, MFS17, CG13398, Akap200, Fhos, Cndp2, NSD, BOD1, GILT1, CG41128, Bx, RpL41, NaCP60E, alphaTub84B, Tailor, PyK, Polr3F,
sdt, Tre1, htk, Sc2, Actn3, Duox, CG17528, CG3548, ATPsynF, RpL38, retm, frj, CG42788, CG10543, Tmem18, Hacl, DUBAI, CG9776, CG14645, RpL7, Ripalpha, Idh3a, CoRest, dlp, RecQ5,
CG2924, aqz, UQCR-11, Dap160, CG9986, pths, CAH7, Spf30, rl, Mt2, CG6712, step, fax, CG1416, gw, GlcAT-S, spel1, Zip102B, Rnf11, CG13096, 18w, wap, Usp2, PRL-1, CG10600,
RpL30, Parg, NAT1, Mnt, MME1, CG31908, Vps11, Pgk, Bacc, RagA-B, CG11970, Ythdc1, CG12010, Elp6, Rab26, PlexA, Pc, Dic1, tth, Tango2, pit, Snp, CG13501, disco-r, Hr39,
CG31626, lobo, Lpin, eEF1delta, ey, Spn88Ea, Tfb1, Treh, Lac, poe, RpS27A, Ip259, Gprk1, CG32301, mRpL47, Kdm3, CG8176, Cyp12b2, Spf45, Spn28Db, CG1354, Alg-2, DhpD, CG32590, Capr,
ABCD, hpo, CG15120, EndoGI, AOX3, Naxd, pippin, CG14079, wnd, pigs, beta-PheRS, Nubpl, CaMKII, CG14903, Rfx, RpL23, RpL21, CG13531, sra, Bin1, NFAT, Arc2, vtd, Sirt2, CG4360,
Akt, AdipoR, stx, ras, l(1)G0196, Slmap, Sirt1, DnaJ-H, Cdk4, RhoGEF3, l(2)k10201, Non1, CG15362, pod1, CG1792, Mnat9, C3G, Sfp26Ad, Gpdh1, CG7289, BTBD9, Atg8a, CG15517, CG12065, fl(2)d,
RpL35A, POLDIP2, CG13339, Ubi-p5E, RpL22, Reph, Lasp, CG43954, Unc-76, CG9132, CG4789, CG16903, CG11030, CG3107, Nadk1b, Lnk, rig, maf-S, CG11110, Pde11, brat, p23, CG9902, CG42327, Sirt4,
CG4119, aru, Ziz, rempA, Tspo, Ptp10D, betaCOP, Tom70, Rtnl1, RpS30, Usp1, RpS3A, Pgant9, CheB93b, CG6785, CG6770, Rrp42, Prosbeta1, CG8306, toc, RIOK1, CG7339, myo, cmet, cana,
CG5966, ND-75, CG1632, RhoGAPp190, Abl, lectin-22C, Su(dx), Neb-cGP, CG3009, CG6321, lap, CG10055, Maf1, nuf, Ctr1A, CG3224, ZnT86D, CG40191, Usp14, Galphai, CG4972, CG31886, kuz, B4, sxc,
norpA, mRpS21, Droj2, grn, InR, ClpP, CtsL4, sgg, D19A, CG7386, CG33229, CycT, CG12163, Mpcp2, CG43246, Sap-r, Eph, Hsp26, CG14762, kdn, Inx2, RhoU, Naxe, eIF4H1, CG34015,
cbt, bun, EDTP, CG7326, Dora, Traf4, ldd, RpS5a, Chchd2, red, yata, cyc, ATPsyngamma, RFeSP, Phf7, Trx2, Shrm, MED20, Lamp1, Gp150, CG11964, chn, Prx2, Dlg5, CG4970,
Atg13, alt, TAF1C-like, MESK2, wgn, Socs36E, Obp28a, CG33453, CG17681, Hsp27, Ptpmeg, CG32017, RpS15Aa, CG15747, tefu, lace, RIOK2, Hsc70-4, GlnRS, Tim23, DPCoAC, CG5180, eIF2gamma, Su(var)3-9, Set,
c12.2, c12.1, nmo, Pop4, Cad87A, CG31211, Ssl1, Chro, CG15160, lmgB, lmgA, Pym, CG6023, Prosalpha6, Npc1a, dachs, Or9a, CheA29a, Btk, Dis3, Rrp5, Ulp1, Sgt1, CG5758, mtd,
CG9577, spir, CG13101, betaTub60D, Eno, spirit, Klp10A, CDK2AP1, fs(1)N, brn, Xpac, DAAM, zpg, Rexo5, Esyt2, sordd1, Cftr, CG10341, CG31759, Cerk, da, Tis11, CG14442, Rrp40, Pglym78,
CG11882, CG10307, nan, RpL37-1, CG2747, CG10903, su(Hw), kibra, Polr2I, mthl14, E(bx), CG1607, stw, mor, LysB, Hel89B, stl, CycB, tos, mRpL3, Graf, dikar, Gs2, CG3651, CG9304,
mfrn, Tim17b1, Gp93, Mhcl, CG6791, CG13970, CG15025, alpha-Cat, Asator, Nipsnap, SmD1, Ptp69D, Tcs5, G9a, CHMP2B, CG3038, eEF1alpha1, Rpp20, COX6B, CG33932, CG18809, vir, Ice1, CG7798, Usp47,
DnaJ-1, unk, PGRP-SA, GstE12, orion, TyrRS-m, PolQ, CG3589, CG12236, trbd, dmt, Mcm7, xit, Trf, Nf-YC, Chd3, CG33062, Tmhs, dod, oc, wuho, Top3beta, chinmo, Clamp, ush,
cib, Cyp1, Cdc27, CG8026, CG45085, rdgBbeta, eRF1, Rbbp5, mthl15, me31B, Pi3K68D, Ranbp16, mRpL53, CG33155, CG12081, CG10565, AGO1, glec, dock, U2af38, Stip1, CG3862, Ran, Lint-1, CG46302
